# sphingosine biosynthetic process

Organism: Homo sapiens
Source: Gene Ontology annotations
Aspect: biological process
Evidence codes: IBA biological aspect of ancestor; IDA direct assay; IEA electronic annotation; IGI genetic interaction; IMP mutant phenotype

The chemical reactions and pathways resulting in the formation of sphingosine (sphing-4-enine), trans-D-erytho-2-amino-octadec-4-ene-1,3-diol, a long chain amino diol sphingoid base that occurs in most sphingolipids in animal tissues.

Genes annotated directly (16):
- ABCA2 (ATP binding cassette subfamily A member 2): acts upstream of positive effect, IDA (occurs in neuron) PMID:26510981
- ACER1 (alkaline ceramidase 1): involved in, IDA PMID:17713573; IMP PMID:20207939; IDA PMID:20628055; IBA; 1 more
- ACER2 (alkaline ceramidase 2): involved in, IDA PMID:16940153; IDA PMID:20089856; IMP PMID:20207939; IDA PMID:20628055; 2 more
- ACER3 (alkaline ceramidase 3): involved in, IDA PMID:20068046; IMP PMID:20207939; IMP PMID:26792856; IEA
- AGK (acylglycerol kinase): involved in, IBA
- ASAH1 (N-acylsphingosine amidohydrolase 1): involved in, IMP PMID:10610716; IDA PMID:12815059; IEA
- ASAH2 (N-acylsphingosine amidohydrolase 2): involved in, IMP PMID:30154232; IBA; IEA
- ASAH2B (N-acylsphingosine amidohydrolase 2B): involved in, IEA
- GBA1 (glucosylceramidase beta 1): involved in, IMP PMID:19279011
- SPHK1 (sphingosine kinase 1): involved in, IGI with SPHK2 (has output sphingosine 1-phosphate) PMID:23106337; IMP (has output sphingosine 1-phosphate) PMID:23106337; IBA; IEA
- SPHK2 (sphingosine kinase 2): involved in, IGI with SPHK1 (has output sphingosine 1-phosphate) PMID:23106337; IMP (has output sphingosine 1-phosphate) PMID:23106337; IBA; IEA
- SPTLC1 (serine palmitoyltransferase long chain base subunit 1): involved in, IDA PMID:19416851; IDA PMID:33558761; IBA
- SPTLC2 (serine palmitoyltransferase long chain base subunit 2): involved in, IDA PMID:19416851; IDA PMID:33558761; IBA; IEA
- SPTLC3 (serine palmitoyltransferase long chain base subunit 3): involved in, IDA PMID:19416851; IBA; IEA
- SPTSSA (serine palmitoyltransferase small subunit A): involved in, IDA PMID:19416851; IDA PMID:33558761
- SPTSSB (serine palmitoyltransferase small subunit B): involved in, IDA PMID:19416851

Complexes and other annotated entities (4):
- Serine palmitoyltransferase complex, SPTLC1-SPTLC2-SPTSSB variant: involved in, IDA PMID:19416851
- Serine palmitoyltransferase complex, SPTLC1-SPTLC3-SPTSSA variant: involved in, IDA PMID:19416851
- Serine palmitoyltransferase complex, SPTLC1-SPTLC3-SPTSSB variant: involved in, IDA PMID:19416851
- Serine palmitoyltransferase complex, SPTLC1-SPTLC2-SPTSSA variant: involved in, IDA PMID:33558761

Identifier: GO:0046512
Synonyms: sphingosine anabolism; sphingosine biosynthesis; sphingosine formation; sphingosine synthesis
Parent terms: is a sphingosine metabolic process; is a diol biosynthetic process; is a sphingoid biosynthetic process
